# tooth bud

Organism: Mus musculus
Source: Alliance of Genome Resources curated wild-type expression
Aspect: anatomical structure

Genes expressed here (131):
- Alpl (alkaline phosphatase, liver/bone/kidney): (TS20, RT-PCR) PMID:36963497
- Arnt (aryl hydrocarbon receptor nuclear translocator): (TS21, immunohistochemistry) PMID:8589438
- Bdnf (brain derived neurotrophic factor): (TS20, RNA in situ) PMID:35831953
- Bmp2 (bone morphogenetic protein 2): (TS21, immunohistochemistry) PMID:14688221; (TS21, RNA in situ) PMID:8808404; 1 more
- Bmp4 (bone morphogenetic protein 4): (TS21, immunohistochemistry) PMID:14688221; (TS21, RNA in situ) PMID:8808404; 1 more
- Bmp7 (bone morphogenetic protein 7): (TS21, RNA in situ) PMID:8808404
- Bmper (BMP-binding endothelial regulator): (TS21, RNA in situ) PMID:26483492
- Bmpr2 (bone morphogenetic protein receptor type 2): (TS21, RNA in situ) PMID:36675162
- Ccn2 (cellular communication network factor 2): (TS21, immunohistochemistry) PMID:28825193
- Ccnd2 (cyclin D2): (TS20, RT-PCR) PMID:25852735
- Cd44 (CD44 antigen): (TS20, RNA in situ) PMID:33013468
- Cdc42 (cell division cycle 42): (TS21, immunohistochemistry) PMID:29684584
- Cdk4 (cyclin dependent kinase 4): (TS21, immunohistochemistry) PMID:32873389; (TS20, RT-PCR) PMID:25852735
- Cfl1 (cofilin 1, non-muscle): (TS20, RT-PCR) PMID:25852735
- Chd8 (chromodomain helicase DNA binding protein 8): (TS20, RNA in situ) PMID:30277262
- Cnbp (cellular nucleic acid binding protein): (TS21, RNA in situ) PMID:22639370
- Cpm (carboxypeptidase M): (TS20, RNA in situ) PMID:35831953
- Cpne7 (copine VII): (TS20, RNA in situ) PMID:30863901; (TS20, immunohistochemistry) PMID:30863901
- Ctnnb1 (catenin beta 1): (TS20, immunohistochemistry) PMID:11834740
- Ctsd (cathepsin D): (TS20, RT-PCR) PMID:25852735
- Ddit4l (DNA-damage-inducible transcript 4-like): (TS20, RNA in situ) PMID:35831953
- Dgkq (diacylglycerol kinase, theta): (TS22, immunohistochemistry) PMID:24079595
- Dlx2 (distal-less homeobox 2): (TS20, immunohistochemistry) PMID:7554927
- Dnaja1 (DnaJ heat shock protein family (Hsp40) member A1): (TS21, RNA in situ) PMID:12495215
- Dsc3 (desmocollin 3): (TS20, RNA in situ) PMID:35831953
- Dspp (dentin sialophosphoprotein): (TS20, RT-PCR) PMID:36963497
- Eda (ectodysplasin-A): (TS21, RNA in situ) PMID:11023871
- Edar (ectodysplasin-A receptor): (TS21, RNA in situ) PMID:11023871
- Ednrb (endothelin receptor type B): (TS20, RNA in situ) PMID:35831953
- Egr1 (early growth response 1): (TS21, RNA in situ) PMID:1489725
- Emx2 (empty spiracles homeobox 2): (TS21, RNA in situ) PMID:22639370
- Enc1 (ectodermal-neural cortex 1): (TS20, RNA in situ) PMID:35831953
- Epha2 (Eph receptor A2): (TS22, immunohistochemistry) PMID:8183555
- Etv5 (ets variant 5): (TS21, RNA in situ) PMID:22639370
- Fgf20 (fibroblast growth factor 20): (TS21, RNA in situ) PMID:22833125
- Fgf4 (fibroblast growth factor 4): (TS21, immunohistochemistry) PMID:14688221
- Fgf8 (fibroblast growth factor 8): (TS20, RNA in situ) PMID:35831953
- Fli1 (Fli1 proto-oncogene, ETS transcription factor): (TS21, RNA in situ) PMID:22639370
- Fosb (Fos B proto-oncogene, AP-1 transcription factor subunit): (TS20, RNA in situ) PMID:41573682
- Foxb1 (forkhead box B1): (TS21, RNA in situ) PMID:22639370
- Frg1 (FSHD region gene 1): (TS22, RNA in situ) PMID:27234941; (TS22, immunohistochemistry) PMID:27234941
- Fst (follistatin): (TS20, RNA in situ) PMID:35831953
- Fubp1 (far upstream element (FUSE) binding protein 1): (TS21, RNA in situ) PMID:22639370
- Gad1 (glutamate decarboxylase 1): (TS20, RNA in situ) PMID:35831953
- Hmga2 (high mobility group AT-hook 2): (TS21, RNA in situ) PMID:22639370
- Hnrnpab (heterogeneous nuclear ribonucleoprotein A/B): (TS21, RNA in situ) PMID:22639370
- Hnrnpr (heterogeneous nuclear ribonucleoprotein R): (TS21, RNA in situ) PMID:22639370
- Hoxb6 (homeobox B6): (TS21, RNA in situ) PMID:22639370
- Hoxc12 (homeobox C12): (TS21, RNA in situ) PMID:22639370
- Hsp90aa1 (heat shock protein 90, alpha (cytosolic), class A member 1): (TS21, RNA in situ) PMID:12495215
- Hsp90ab1 (heat shock protein 90 alpha (cytosolic), class B member 1): (TS21, RNA in situ) PMID:22639370
- Hspa8 (heat shock protein family A (Hsp70) member 8): (TS21, RNA in situ) PMID:12495215
- Hspg2 (perlecan (heparan sulfate proteoglycan 2)): (TS22, immunohistochemistry) PMID:15928325; (TS22, RNA in situ) PMID:15928325
- Id1 (inhibitor of DNA binding 1, HLH protein): (TS20, RNA in situ) PMID:8922523
- Irx1 (Iroquois homeobox 1): (TS20, knock-in reporter) PMID:28746823; (TS20, RNA in situ) PMID:35831953
- Irx3 (Iroquois related homeobox 3): (TS21, immunohistochemistry) PMID:36773339
- Itga6 (integrin alpha 6): (TS21, RNA in situ) PMID:8834471
- Itgav (integrin alpha V): (TS21, RNA in situ) PMID:8834471
- Itgb4 (integrin beta 4): (TS21, RNA in situ) PMID:8834471
- Itpr3 (inositol 1,4,5-triphosphate receptor 3): (TS20, RT-PCR) PMID:25852735
- Jag2 (jagged 2): (TS21, RNA in situ) PMID:37330998
- Klf10 (Kruppel-like transcription factor 10): (TS20, immunohistochemistry) PMID:26310138
- Krt6a (keratin 6A): (TS20, RT-PCR) PMID:25852735
- Lef1 (lymphoid enhancer binding factor 1): (TS21, RNA in situ) PMID:35114852; (TS20, RNA in situ) PMID:18572160; 1 more
- Lfng (LFNG O-fucosylpeptide 3-beta-N-acetylglucosaminyltransferase): (TS21, RNA in situ) PMID:12167404; (TS22, RNA in situ) PMID:12167404
- Lin28a (lin-28 homolog A): (TS21, immunohistochemistry) PMID:28683410
- Lin28b (lin-28 homolog B): (TS21, immunohistochemistry) PMID:28683410
- Lmna (lamin A): (TS20, RT-PCR) PMID:25852735
- Lsm4 (LSM4 homolog, U6 small nuclear RNA and mRNA degradation associated): (TS21, RNA in situ) PMID:22639370
- Lypd1 (Ly6/Plaur domain containing 1): (TS20, RT-PCR) PMID:36963497
- Map1lc3a (microtubule-associated protein 1 light chain 3 alpha): (TS21, immunohistochemistry) PMID:23052835
- Mapk1 (mitogen-activated protein kinase 1): (TS21, immunohistochemistry) PMID:28825193
- Mapk3 (mitogen-activated protein kinase 3): (TS21, immunohistochemistry) PMID:28825193
- Marveld2 (MARVEL (membrane-associating) domain containing 2): (TS20, RNA in situ) PMID:35831953
- Mdk (midkine): (TS21, immunohistochemistry) PMID:7698992; (TS21, immunohistochemistry) PMID:7867507; 1 more
- Mfng (MFNG O-fucosylpeptide 3-beta-N-acetylglucosaminyltransferase): (TS22, RNA in situ) PMID:12167404; (TS21, RNA in situ) PMID:12167404
- Mki67 (antigen identified by monoclonal antibody Ki 67): (TS21, immunohistochemistry) PMID:26318014
- Mmp2 (matrix metallopeptidase 2): (TS22, RNA in situ) PMID:9108368
- Mt1 (metallothionein 1): (TS20, RT-PCR) PMID:25852735
- Mxi1 (MAX interactor 1, dimerization protein): (TS21, RNA in situ) PMID:22639370
- Myh10 (myosin, heavy polypeptide 10, non-muscle): (TS21, immunohistochemistry) PMID:31393749; (TS22, immunohistochemistry) PMID:31393749
- Ncam1 (neural cell adhesion molecule 1): (TS21, RNA in situ) PMID:12489161
- Nell1 (NEL-like 1): (TS21, immunohistochemistry) PMID:23264108
- Nkx2-3 (NK2 homeobox 3): (TS21, immunohistochemistry) PMID:30089653
- Notch1 (notch 1): (TS21, RNA in situ) PMID:37330998
- Nrp1 (neuropilin 1): (TS20, RNA in situ) PMID:11231073; (TS21, RNA in situ) PMID:11231073
- Nrp2 (neuropilin 2): (TS21, RNA in situ) PMID:11231073
- Ntrk2 (neurotrophic tyrosine kinase, receptor, type 2): (TS20, RNA in situ) PMID:35831953
- Nucleolin (nucleolin multifunctional protein): (TS22, RNA in situ) PMID:17562718; (TS22, immunohistochemistry) PMID:17562718
- Osbpl6 (oxysterol binding protein-like 6): (TS20, RNA in situ) PMID:35831953
- Pa2g4 (proliferation-associated 2G4): (TS21, RNA in situ) PMID:22639370
- Panx3 (pannexin 3): (TS20, RT-PCR) PMID:36963497
- Pcna (proliferating cell nuclear antigen): (TS20, immunohistochemistry) PMID:26310138
- Pitx1 (paired-like homeodomain transcription factor 1): (TS21, RNA in situ) PMID:18082678
- Pitx2 (paired-like homeodomain transcription factor 2): (TS21, RNA in situ) PMID:26208718
- Pitx3 (paired-like homeodomain transcription factor 3): (TS21, RNA in situ) PMID:22639370
- Pkp1 (plakophilin 1): (TS21, immunohistochemistry) PMID:27015268
- Ppl (periplakin): (TS20, RNA in situ) PMID:35831953
- Proser2 (proline and serine rich 2): (TS20, RNA in situ) PMID:35831953
- Prss23 (serine protease 23): (TS20, RNA in situ) PMID:35831953
- Ptch2 (patched 2): (TS20, RNA in situ) PMID:34979374; (TS20, immunohistochemistry) PMID:34979374; 1 more
- Rapgef5 (Rap guanine nucleotide exchange factor (GEF) 5): (TS20, RNA in situ) PMID:31163262; (TS21, RNA in situ) PMID:31163262
- Robo1 (roundabout guidance receptor 1): (TS21, RNA in situ) PMID:11520671
- Robo2 (roundabout guidance receptor 2): (TS21, RNA in situ) PMID:11520671
- Rps10 (ribosomal protein S10): (TS21, RNA in situ) PMID:22639370
- Runx1 (runt related transcription factor 1): (TS22, RNA in situ) PMID:7647375
- Satb2 (special AT-rich sequence binding protein 2): (TS21, immunohistochemistry) PMID:32873389
- Scube3 (signal peptide, CUB domain, EGF-like 3): (TS20, knock-in reporter) PMID:20957652
- Sema3a (sema domain, immunoglobulin domain (Ig), short basic domain, secreted, (semaphorin) 3A): (TS20, RNA in situ) PMID:11231073; (TS21, RNA in situ) PMID:15604101; 1 more
- Sema3c (sema domain, immunoglobulin domain (Ig), short basic domain, secreted, (semaphorin) 3C): (TS20, RNA in situ) PMID:11231073; (TS21, RNA in situ) PMID:11231073
- Sfrp5 (secreted frizzled-related sequence protein 5): (TS21, RNA in situ) PMID:26483492
- Shh (sonic hedgehog signaling molecule): (TS21, RNA in situ) PMID:8808404; (TS20, RNA in situ) PMID:35831953
- Slit1 (slit guidance ligand 1): (TS21, RNA in situ) PMID:11520671
- Slit2 (slit guidance ligand 2): (TS21, RNA in situ) PMID:11520671
- Slit3 (slit guidance ligand 3): (TS21, RNA in situ) PMID:11520671
- Smad2 (SMAD family member 2): (TS21, immunohistochemistry) PMID:28825193
- Smad3 (SMAD family member 3): (TS21, immunohistochemistry) PMID:28825193
- Sostdc1 (sclerostin domain containing 1): (TS21, RNA in situ) PMID:35114852
- Sox9 (SRY (sex determining region Y)-box 9): (TS20, immunohistochemistry) PMID:40355462; (TS21, RNA in situ) PMID:28687932; 1 more
- Sp5 (trans-acting transcription factor 5): (TS20, RNA in situ) PMID:35831953
- Taf10 (TATA-box binding protein associated factor 10): (TS21, RNA in situ) PMID:22639370
- Tbx2 (T-box 2): (TS20, immunohistochemistry) PMID:23720046
- Tfap2b (transcription factor AP-2 beta): (TS21, RNA in situ) PMID:22639370; (TS20, RNA in situ) PMID:41253813
- Tgfb1 (transforming growth factor, beta 1): (TS21, immunohistochemistry) PMID:28825193
- Tnfrsf19 (tumor necrosis factor receptor superfamily, member 19): (TS20, RNA in situ) PMID:12972005
- Wif1 (Wnt inhibitory factor 1): (TS20, RNA in situ) PMID:25893927; (TS20, immunohistochemistry) PMID:25893927
- Wnt10a (WNT family member 10A): (TS20, RNA in situ) PMID:22024319
- Wnt3a (WNT family member 3A): (TS20, RNA in situ) PMID:22024319
- Yap1 (yes-associated protein 1): (TS21, immunohistochemistry) PMID:26318014
- Ybx3 (Y box protein 3): (TS21, RNA in situ) PMID:22639370
- Zfp36l1 (zinc finger protein 36, C3H type-like 1): (TS21, RNA in situ) PMID:22639370

Further genes annotated to more specific terms (10):
- Bcl11b (B cell leukemia/lymphoma 11B)
- Cdh2 (cadherin 2)
- Cxcl14 (C-X-C motif chemokine ligand 14)
- Gfra2 (glial cell line derived neurotrophic factor family receptor alpha 2)
- Inhba (inhibin beta-A)
- Klk4 (kallikrein related-peptidase 4 (prostase, enamel matrix, prostate))
- Msx1 (msh homeobox 1)
- Pax9 (paired box 9)
- Tfap2a (transcription factor AP-2, alpha)
- Zfp618 (zinc finger protein 618)

Identifier: EMAPA:36740
Parent terms: part of jaw
Child terms with annotated genes: early bud stage tooth (15)
